Organism: Canis lupus familiaris
Source: Gene Ontology annotations
Aspect: biological process
Evidence codes: IEA electronic annotation

Genes annotated directly (2):
- SLC22A6 (solute carrier family 22 member 6): involved in, IEA
- ATP6V0A4 (ATPase H+ transporting V0 subunit a4): involved in, IEA

Further genes annotated to more specific terms (4):
- ABCG2 (ATP binding cassette subfamily G member 2)
- CLN3 (CLN3 lysosomal/endosomal transmembrane protein, battenin)
- EDNRB (endothelin receptor type B)
- GNAS (GNAS complex locus)

GO term: renal tubular secretion
The elimination of substances from peritubular capillaries (or surrounding hemolymph in invertebrates) into the renal tubules to be incorporated subsequently into the urine. Substances that are secreted include organic anions, ammonia, potassium and drugs.
Identifier: GO:0097254
Parent terms: is a renal system process; is a excretion
Child terms with annotated genes: renal sodium excretion (1); renal potassium excretion (1); renal phosphate excretion (1); renal urate salt excretion (1)
